PSMC3IP (Homo sapiens): relations recorded in MSigDB transcription factor motif sets

PSMC3IP has its expression controlled by FOXA1; GTF2A1; GTF2A2; MAZ; MYOD1; MYOG; NR6A1; TCF3.